# Basal cell, Distal airway

Organism: Homo sapiens
Source: CellMarker 2.0
Tissue: Distal airway
Condition: normal

Marker genes (1):
- KRT17 (keratin 17): review (PMID 32870817)

Cell Ontology: CL:0000646
Papers: Contributions of alveolar epithelial cell quality control to pulmonary fibrosis. The Journal of clinical investigation 2020 (PMID 32870817)
